Organism: Mus musculus
Source: miEAA, GO Annotations indirect mature

microRNAs (2):
mmu-miR-26a-5p, mmu-miR-7b-5p

microRNA set: N-acetylgalactosamine-4-sulfatase activity (GO:0003943)
